Organism: Homo sapiens
Source: Harmonizome dataset GO Molecular Function Annotations 2025
Set type: molecular function
Association: gene-molecular function associations from curated gene annotations
Measurement: association by literature curation

Genes (12):
- SYCP2 (synaptonemal complex protein 2)
- ACSM3 (acyl-CoA synthetase medium chain family member 3)
- ACSM2A (acyl-CoA synthetase medium chain family member 2A)
- ACAA1 (acetyl-CoA acyltransferase 1)
- ACSM1 (acyl-CoA synthetase medium chain family member 1)
- ACSM4 (acyl-CoA synthetase medium chain family member 4)
- HADHB (hydroxyacyl-CoA dehydrogenase trifunctional multienzyme complex subunit beta)
- SOAT1 (sterol O-acyltransferase 1)
- ACAA2 (acetyl-CoA acyltransferase 2)
- ACSM2B (acyl-CoA synthetase medium chain family member 2B)
- ACSM6 (acyl-CoA synthetase medium chain family member 6)
- ACSM5 (acyl-CoA synthetase medium chain family member 5)

Gene list: C-acyltransferase activity
Catalysis of the transfer of an acyl group to a carbon atom on the acceptor molecule. (Gene Ontology, GO_0016408)
Link: http://amigo.geneontology.org/amigo/term/GO:0016408
